# GO0032784 regulation of dna dependent transcription elongation

Organism: Mus musculus
Source: miEAA, miRWalk GO mature

microRNAs (4):
- mmu-let-7b-5p
- mmu-miR-19b-3p
- mmu-miR-26a-5p
- mmu-miR-425-5p
